Organism: Danio rerio
Source: FishEnrichr library GO Biological Process GeneRIF Predicted zscore
Set type: genes predicted for the term from their co-expression with genes already linked to it

Genes (109):
wls, igf2bp1, vclb, cdh2, ppp2r3a, myf5, myo18ab, gli1, net1, cemip2, meis3, ednraa, lrrc39, myh10, aqp8a.1, dtnba, hspb7, hgfa, fzd7a, epha4a, cdh5, tbx20, fbn3, fzd2, jam3b,
heg1, neurog1, gata5, meis1b, ewsr1a, ldb3a, adgra2, ephb4a, gli2b, mmp15b, col4a6, hoxd4a, popdc2, wnt5b, rnf207b, gbx2, eng, dlx5a, gpc4, notch3, kdr, selenon, hmcn2, efnb2b, rock2a,
slit3, fgf3, krt8, trpv4, gas6, mical2a, dlx3b, ackr3b, alcama, gli2a, boc, msrb3, tmem88a, yap1, creb3l2, hoxb1a, hes1, gata6, plod1a, tnnt2a, vgll4b, inppl1a, smad1, frem1b, meox1,
cav1, sec31a, crabp2a, igf2b, nppa, smyd1b, hapln1a, tpm4a, dusp6, ajuba, serpinh1b, cdon, ybx1, actn2b, mef2ca, popdc1, foxc1a, bmp10, smo, foxc1b, unc45b, dla, dld, mdka, fgfr2,
notch1b, col18a1a, wwtr1, ephb4b, myo1cb, tgfb3, zeb1b, quob, lamb1a

Gene set: atrial cardiac muscle tissue development (GO:0003228)
